# Universal_Human_Reference

Organism: Homo sapiens
Source: Harmonizome dataset Roadmap Epigenomics Cell and Tissue Gene Expression Profiles
Set type: cell type or tissue
Association: gene-cell type or tissue associations by differential expression of gene across cell types and tissues
Measurement: gene expression by RNA-seq

High expression (187):
SAPCD1, ITGB7, GPI, NXPH4, AMH, ALDOA, NOTUM, TPTE, KRT10, NELFE, BCAS3, MSH5-SAPCD1, MSH5, DHRS2, ALDH1A2, MRGBP, FKBP4, GTPBP3, TXNDC5, CHRAC1, HES7, STS, RNPS1, PMEL, APOM,
HPD, CX3CR1, MIF, TOMM6, TMEM158, OSTM1, RB1, FAM178B, CFAP161, MZT1, STAU1, MYB, ALB, VMP1, WNK4, ASGR1, YDJC, SPAG4, NFE2, H2BC12, ENO1, SPCS1, TBC1D7, PIGT, TSPAN10,
HMG20B, HBG2, GPC3, SF3B3, DDX11, ZNF367, SLC25A37, HPRT1, TRIM37, SYCP2, BNIP3, ADA, TF, ICAM5, QPCT, SNRPB, RAVER1, PIP5KL1, SAMD1, CDT1, ITIH3, DLX4, MFSD12, RCCD1, CDK2,
NCAPD2, TMEM64, NPTX1, ACTMAP, NUP214, DONSON, DSN1, CPNE7, YTHDF1, LDHA, PGK1, TM4SF19, CD320, TPI1, FARSA, CNOT11, PTGES3, PARD6B, SERPINC1, STAR, IARS2, TRAP1, CCNE2, MAZ, MPI,
RHCE, SERPINF2, PRKD3, APPBP2, NUDC, RNF168, TAF4, ATAD2, LAGE3, CSNK2B, SLC16A3, POU5F1, SLC13A5, UCHL5, MYC, HEY1, RAD23A, INSIG2, CACYBP, TCF19, ITGA11, PFKFB4, SLC25A39, TLR9, CCDC86,
KEL, GAPDH, RANBP1, NRN1, IGSF10, EIF2S3, CRKL, LOXL1, SMS, HBA1, BCOR, EIF2AK1, THBS2, CEP250, PRDX4, PCOLCE, SLC25A40, TUBG1, ALKBH5, CHCHD2, TFRC, RHEB, PSMG1, CPNE1, CBFB,
MPLKIP, THEM6, RAE1, ATXN2L, MATN3, EIF5A, TFR2, SASS6, ADAMTS14, PLOD3, PTP4A1, LSM12, SAP30, AFMID, TCP1, RBBP4, APOA1, ASF1B, E2F2, DARS1, EGLN1, PPDPF, GUSB, ZBED10P, POLG,
SLBP, KIF22, SLC39A6, RFESD, CLPTM1L, SLF1, HPS3, DCDC2, KARS1, MYDGF, PABIR2, HK2

Low expression (489):
WDR20, MMAA, FAM149B1, AP4S1, LRRC66, ZFAND4, NRDE2, ZNF630, SCN3B, ZNF235, SLC49A3, ZNF16, NBEAL1, H3-5, TCEANC, ANKRD53, EFCAB6, PRPF40B, CDKL2, ZNF641, ETFBKMT, TMEM232, ADCY10, SLC7A7, ZNF547,
GPBAR1, SOX15, ZNF223, ZNF582, QTMAN, IGSF22, POPDC2, KBTBD3, TSNAXIP1, ZNF140, GVQW1, DNM3, DHRS12, ZNF846, SPATA6L, LRRC28, DEPDC5, SUGT1P3, ZC2HC1C, DOP1A, RSPH4A, ZNF222, SRRM5, ZNF407, SKA2P1,
ZNF573, ATP9B, KCNJ5, TMEM220, ZNF19, RSPH10B, CHRNA10, MAP10, CC2D2B, COMMD9, ZNF250, BCL2L15, ZNF565, INKA2, CFP, HSPA1L, SLC25A53, DNAAF8, NUTM2E, RAPGEF2, CCDC30, HSD17B1P1, SAP30L, ZNF283, ZNF221,
EPC1, ZNF132, ZNF879, DNAJC17, ZNF790, CIMIP2A, CGRRF1, PAOX, AK9, LAMA2, DCAF5, CCDC13, SPMIP6, NUTM2B, ZNF557, ANKAR, HSD17B1, CATSPERE, DHFR2, ZNF763, DRICH1, PPP2R2D, LINC01590, FAM228A, RMDN2,
KLHL2, HIPK4, ZNF564, ZNF34, ARMCX5, BANK1, LRRC27, DRC2, ZNF418, KCNAB1, IFT88, ASTE1, BAZ2B, RSPH10B2, PRX, ZNF626, INSC, KCNE1, LRIT3, SCYL3, FGGY, LYSMD4, LTC4S, STPG4, ADHFE1,
RNF146, CCDC157, MTERF4, MYOM2, SETMAR, ZNF396, RIGI, PPIAL4G, ARMH4, ZNF576, TPK1, ACVR2A, ZNF155, RBM45, SPTBN5, ZNF487, ZNF230, FAM151B, TMEM260, ZBTB49, SLC4A5, ZNF527, CCDC152, MLH3, TRPM6,
FPGT-TNNI3K, ZFP28, WASHC2A, DNAJC28, GFAP, ELAC1, NEK11, ZNF17, RSPH9, AMY1C, ZNF350, DNAAF11, ZNF555, ZNF613, GPRASP2, SPATA22, TUBA8, DNAH6, METTL25, ERICH1, CA3, ZNF836, SNRNP35, TIAM2, FBXO38,
BTBD9, DUSP18, WNT2B, BCDIN3D, MTMR3, TRMT44, ZNF517, BBIP1, ZNF32, HCST, PRKAG2, RAD21-AS1, PNLDC1, ZNF264, TECTA, COMMD1, ZDHHC21, HK3, TIGD6, PXDNL, KLHL10, KLF8, CYRIA, ZFP2, STPG2,
BTBD10, COLQ, ARHGEF33, MORN3, ELMOD3, TTC12, OTUD7A, GOLGA8J, ATL1, OAZ3, MYH7B, ZRSR2P1, SPIN2A, NRL, ABCA9, CCL27, SDCBP2, SAP30BP, MSANTD1, POLN, AMY2A, ZNF570, NUTM2D, ZSCAN5C, ZNF324,
APBA1, ZNF599, ZNF571, RAB40A, SIRT4, ZNF615, TRIM35, SYS1, LRTOMT, IBA57, TDRD6, WDR7, RUNDC3B, SH3YL1, PRDM11, EIF4ENIF1, CBLB, ZNF502, ILKAP, GCOM1, FBXO3, MORN1, SETD4, NUDT16, MTRES1,
SLC25A14, KLF7, FRY, FIG4, TM2D3, PRDM2, ZCWPW2, GRK4, PPP1R36, ZNF585B, HMSD, BBS12, GPRASP3, KCND3, ZNF75D, CATSPER3, CHFR, DZANK1, EPCIP-AS1, HEATR4, ANKRD35, DNAJC27, FAM209B, ZMYM5, ERICH6,
PLEKHM3, CCDC144A, HARBI1, LOH12CR2, ZNF112, EFHB, MARCHF8, ZNF501, ZNF701, LAMTOR3, C1orf50, CIMIP5, OTOA, SWT1, TECPR2, WASHC2C, CD200R1, NSUN3, RNLS, TPH1, CSDC2, TMEM218, CAB39L, SHLD2P1, FMO4,
VMA12, ZNF433, GPR21, STAT4, GALNT11, NR3C2, USP6, ZNF79, TSGA10, PPIL6, PLXDC2, CORIN, SPATA7, TUT7, KANK3, WDR37, DNALI1, PJVK, ZNF568, ZC3H10, ZNF696, HIF1AN, NUTM2A, ZNF658, SPRY3,
MAGIX, MTMR10, CDC37L1, ZNF20, PEX26, TUBGCP2, TTLL11, BRF1, C17orf107, ZNF417, MICAL3, AMY1A, UCP3, ARMC12, ZNF814, ZNF812P, ENTPD3, MYH11, TFIP11, THSD1, RUNDC3A, RGPD6, ZNF419, PRKN, ZNF596,
MOB3C, IFT43, ARMH3, FBXO15, RRH, IFT27, ZBTB3, KLKB1, NME6, SMIM7, ZNF470, RGPD5, WBP1L, ANKDD1B, ZNF268, FAM114A2, PEX11G, CCSER2, B3GALT4, H4C16, RABL2B, CLHC1, ARMCX4, ZNF226, NOTCH4,
ZNF77, HEYL, NAGK, C19orf12, CD72, MUSTN1, RPP38-DT, SOX7, CYP20A1, DRC12, PLEKHD1, CASTOR1, CCDC144CP, CEP126, AKAP13, SLC25A26, EEF1AKMT1, ZNF513, SMIM8, MEIG1, SYCP3, ZNF416, INPP5A, HSFX1, GPRASP1,
DLEC1, APH1B, C6orf163, CA13, LIPE, BTBD7, DRC3, ZNF211, GOLGA6L10, ZNF674, IFIT5, ATP1A1-AS1, INCA1, TMEM234, RABL2A, MINDY3, SLC22A1, DIS3L2, RAB40AL, ADAMTSL4-AS1, PBLD, ADPRH, ZFYVE26, ATP5F1EP2, MGARP,
HVCN1, AGAP10P, TXNL1, SH3BGR, TARS3, TMEM25, ZNF585A, NMRK1, EPB41L4A, MYL11, USP40, ASMTL, DGKH, IQUB, ANKRD45, HSPBAP1, DET1, ZNF461, EOLA1, NXPH3, MAP3K13, STK16, CHRNA7, KDM8, KLHL9,
DISP1, SYTL3, GLIS3, BNIP1, FBXO34, SPATA24, ZNF225, B3GNT8, ZNF438, HELQ, DNAI4, ATG7, CCDC146, ZFP69, DMAC2L, PLEKHG1, FXYD7, MTRFR, STX18, VEZT, CEP63, TRIM68, LRRC2, ZNF707, TMOD2,
KLC1, GANC, SPATA6, GTPBP8, WDR5B, PISD, MBD1, SLC26A7, VPS35L, ZNF586, ZNF563, ZNF549, ZNF280D, NDRG4
